Organism: Caenorhabditis elegans
Source: Alliance of Genome Resources disease annotations
Evidence codes: IEA electronic annotation

Associated genes (15):
- ador-1 (G-protein coupled receptors family 1 profile domain-containing protein): implicated via orthology, IEA based on Adora2a (Mmu)
- arr-1 (Beta-arrestin arr-1): implicated via orthology, IEA based on ARR3 (Hsa)
- C15C8.4 (Alpha-2-macroglobulin RAP C-terminal domain-containing protein): implicated via orthology, IEA based on LRPAP1 (Hsa), lrpap1 (Dre)
- cpsf-1 (Cleavage/polyadenylation specificity factor A subunit C-terminal domain-containing protein;putative cleavage and polyadenylation specificity factor subunit 1): implicated via orthology, IEA based on CPSF1 (Hsa)
- daf-12 (Nuclear hormone receptor HR3;Nuclear hormone receptor family member daf-12): implicated via orthology, IEA based on VDR (Hsa)
- dpy-18 (Prolyl 4-hydroxylase subunit alpha-1): implicated via orthology, IEA based on P4HA2 (Hsa)
- lam-3 (Laminin subunit alpha lam-3): implicated via orthology, IEA based on LAMA2 (Hsa)
- lrp-1 (Low-density lipoprotein receptor-related protein): implicated via orthology, IEA based on lrp2a (Dre)
- mua-3 (Transmembrane cell adhesion receptor mua-3): implicated via orthology, IEA based on FBN1 (Hsa)
- nhr-48 (Nuclear hormone receptor family member nhr-48;Nuclear receptor domain-containing protein): implicated via orthology, IEA based on VDR (Hsa)
- phy-2 (Prolyl 4-hydroxylase subunit alpha-2): implicated via orthology, IEA based on P4HA2 (Hsa)
- rom-5 (rhomboid protease): implicated via orthology, IEA based on PARL (Hsa)
- sco-1 (Thioredoxin domain-containing protein): implicated via orthology, IEA based on SCO2 (Hsa)
- vab-3 (Paired box protein 6 homolog): implicated via orthology, IEA based on PAX6 (Hsa)
- zmp-5 (Peptidase metallopeptidase domain-containing protein): implicated via orthology, IEA based on MMP2 (Hsa)

Further genes annotated to more specific terms (27):
- gcy-2 (pseudo)
- ocr-2 (Ion transport domain-containing protein)
- gtl-2 (LSDAT_euk domain-containing protein)
- gcy-22 (Receptor-type guanylate cyclase gcy-22)
- gcy-27 (Receptor-type guanylate cyclase gcy-27)
- mgl-3 (G-protein coupled receptors family 3 profile domain-containing protein)
- vps-13A (Vacuolar protein sorting-associated protein 13)
- odr-1 (guanylate cyclase)
- cal-5 (EF-hand domain-containing protein)
- sro-1 (G-protein coupled receptors family 1 profile domain-containing protein)
- gpa-4 (Guanine nucleotide-binding protein alpha-4 subunit)
- ocr-4 (Ion transport domain-containing protein)
- gcy-20 (Receptor-type guanylate cyclase gcy-20)
- gcy-14 (Receptor-type guanylate cyclase gcy-14)
- gpa-16 (Guanine nucleotide-binding protein alpha-16 subunit)
- gpr-158 (G-protein coupled receptors family 3 profile domain-containing protein)
- ocr-1 (ANK_REP_REGION domain-containing protein;Ion transport domain-containing protein)
- gcy-3 (Guanylate cyclase;Receptor-type guanylate cyclase gcy-3)
- gpb-1 (Guanine nucleotide-binding protein subunit beta-1;WD_REPEATS_REGION domain-containing protein)
- grk-1 (G protein-coupled receptor kinase 1)
- egl-19 (Voltage-dependent L-type calcium channel subunit alpha)
- gon-2 (LSDAT_euk domain-containing protein;Transient receptor potential channel)
- ncx-4 (Sodium/calcium exchanger membrane region domain-containing protein)
- osm-9 (Ion transport domain-containing protein)
- ncx-5 (Sodium/calcium exchanger membrane region domain-containing protein)
- gtl-1 (TRPM SLOG domain-containing protein)
- gcy-1 (Receptor-type guanylate cyclase gcy-1)

Disease: myopia
A refractive error characterized by the inability to see farther objects clearly.
Identifier: DOID:11830
Synonyms: myopias; near-sightedness; nearsightedness; near vision; short-sightedness
Parent terms: is a refractive error
Child terms with annotated genes: congenital stationary night blindness (27); Donnai-Barrow syndrome (1); Cohen syndrome (1); degenerative myopia (1)
